Curated Gene Ontology annotations of one organism
Evidence codes: ISS sequence or structural similarity

extracellular region (cellular component, GO:0005576)
- LEP (Leptin): located in, ISS

membrane (cellular component, GO:0016020)
- RHO (Rhodopsin): located in, ISS

mitochondrial inner membrane (cellular component, GO:0005743)
- MT-ND4L (NADH-ubiquinone oxidoreductase chain 4L): located in, ISS
- MT-CYB (Cytochrome b): located in, ISS

photoreceptor disc membrane (cellular component, GO:0097381)
- RHO: located in, ISS

photoreceptor inner segment membrane (cellular component, GO:0060342)
- RHO: located in, ISS

photoreceptor outer segment membrane (cellular component, GO:0042622)
- RHO: located in, ISS

plasma membrane (cellular component, GO:0005886)
- RHO: located in, ISS

respiratory chain complex I (cellular component, GO:0045271)
- MT-ND4L: part of, ISS

11-cis retinal binding (molecular function, GO:0005502)
- RHO: enables, ISS

G protein-coupled photoreceptor activity (molecular function, GO:0008020)
- RHO: enables, ISS

NADH dehydrogenase (ubiquinone) activity (molecular function, GO:0008137)
- MT-ND4L: enables, ISS

G protein-coupled opsin signaling pathway (biological process, GO:0016056)
- RHO: involved in, ISS

G protein-coupled receptor signaling pathway (biological process, GO:0007186)
- RHO: involved in, ISS

T cell differentiation (biological process, GO:0030217)
- LEP: involved in, ISS

absorption of visible light (biological process, GO:0016038)
- RHO: involved in, ISS

activation of protein kinase C activity (biological process, GO:1990051)
- LEP: involved in, ISS

bone growth (biological process, GO:0098868)
- LEP: involved in, ISS

cellular response to leptin stimulus (biological process, GO:0044320)
- LEP: involved in, ISS

intestinal absorption (biological process, GO:0050892)
- LEP: involved in, ISS

leptin-mediated signaling pathway (biological process, GO:0033210)
- LEP: involved in, ISS

negative regulation of D-glucose import across plasma membrane (biological process, GO:0046325)
- LEP: involved in, ISS

negative regulation of appetite by leptin-mediated signaling pathway (biological process, GO:0038108)
- LEP: involved in, ISS

negative regulation of autophagy (biological process, GO:0010507)
- LEP: involved in, ISS

phagocytosis (biological process, GO:0006909)
- LEP: involved in, ISS

phototransduction, visible light (biological process, GO:0007603)
- RHO: involved in, ISS

positive regulation of MAPK cascade (biological process, GO:0043410)
- LEP: involved in, ISS

positive regulation of T cell proliferation (biological process, GO:0042102)
- LEP: involved in, ISS

positive regulation of TOR signaling (biological process, GO:0032008)
- LEP: involved in, ISS

positive regulation of interleukin-12 production (biological process, GO:0032735)
- LEP: involved in, ISS

positive regulation of interleukin-6 production (biological process, GO:0032755)
- LEP: involved in, ISS

positive regulation of interleukin-8 production (biological process, GO:0032757)
- LEP: involved in, ISS

positive regulation of p38MAPK cascade (biological process, GO:1900745)
- LEP: involved in, ISS

positive regulation of phosphatidylinositol 3-kinase/protein kinase B signal transduction (biological process, GO:0051897)
- LEP: involved in, ISS

positive regulation of receptor signaling pathway via JAK-STAT (biological process, GO:0046427)
- LEP: involved in, ISS

positive regulation of tumor necrosis factor production (biological process, GO:0032760)
- LEP: involved in, ISS

prostaglandin secretion (biological process, GO:0032310)
- LEP: involved in, ISS

regulation of angiogenesis (biological process, GO:0045765)
- LEP: involved in, ISS

regulation of bone remodeling (biological process, GO:0046850)
- LEP: involved in, ISS

regulation of brown fat cell differentiation (biological process, GO:0090335)
- LEP: involved in, ISS

regulation of cell cycle (biological process, GO:0051726)
- LEP: involved in, ISS

regulation of cytokine production involved in inflammatory response (biological process, GO:1900015)
- LEP: involved in, ISS

regulation of endothelial cell proliferation (biological process, GO:0001936)
- LEP: involved in, ISS

regulation of natural killer cell activation (biological process, GO:0032814)
- LEP: involved in, ISS

regulation of natural killer cell mediated cytotoxicity (biological process, GO:0042269)
- LEP: involved in, ISS

regulation of natural killer cell proliferation (biological process, GO:0032817)
- LEP: involved in, ISS

regulation of nitric-oxide synthase activity (biological process, GO:0050999)
- LEP: involved in, ISS

sexual reproduction (biological process, GO:0019953)
- LEP: involved in, ISS

transducin-mediated opsin signaling pathway (biological process, GO:0141190)
- RHO: involved in, ISS

Organism: Sminthopsis crassicaudata
